TG(20:1(11Z)/22:2(13Z,16Z)/18:3(9Z,12Z,15Z))
Homo sapiens, Harmonizome dataset HMDB Metabolites of Enzymes

Link: http://www.hmdb.ca/metabolites/HMDB50692
Set type: metabolite
Association: protein-metabolite associations by manual literature curation
Measurement: association by literature curation

Genes (34):
APOA1, APOA4, APOA5, APOB, APOC3, APOE, CD36, CEL, CES1, CETP, CPT1A, CPT1B, CPT2, DGAT1, DGAT2, LIPA, LIPC, LIPE, LIPF, LIPG, LPL, MGLL, MOGAT1, MOGAT2, MOGAT3,
MTTP, P4HB, PLB1, PNLIP, PNLIPRP1, PNLIPRP2, PNPLA3, PNPLA4, SLC27A1
